GO term: positive regulation of telomerase RNA localization to Cajal body
Species: Mus musculus
Database: Gene Ontology annotations
Description: Any process that activates or increases the frequency, rate or extent of telomerase RNA localization to Cajal body.
Identifier: GO:1904874
Synonyms: up regulation of telomerase RNA localization to Cajal body; up-regulation of telomerase RNA localization to Cajal body; upregulation of telomerase RNA localization to Cajal body
Parent terms: is a positive regulation of biological process; is a regulation of telomerase RNA localization to Cajal body
Regulates: positively regulates telomerase RNA localization to Cajal body
Aspect: biological process
Evidence codes: IEA electronic annotation; ISO sequence orthology

Genes annotated directly: involved in, IEA; ISO (4):
Cct2, Cct4, Dkc1, Tcp1
